pheromone binding
Mus musculus, miEAA, miRPathDB GO Molecular function mature

microRNAs (22):
mmu-miR-130a-3p mmu-miR-130b-3p mmu-miR-151-3p mmu-miR-1931 mmu-miR-1a-3p mmu-miR-206-3p mmu-miR-290a-3p mmu-miR-291b-3p mmu-miR-292a-3p mmu-miR-301a-3p mmu-miR-325-3p mmu-miR-378b mmu-miR-463-3p mmu-miR-467a-5p mmu-miR-467b-5p mmu-miR-467c-5p mmu-miR-467d-5p mmu-miR-467e-5p mmu-miR-467h mmu-miR-677-5p mmu-miR-679-3p mmu-miR-721
